DDX11
Homo sapiens, miEAA, miRTarBase mature

microRNAs (28):
- hsa-miR-1281
- hsa-miR-1286
- hsa-miR-2682-3p
- hsa-miR-3173-3p
- hsa-miR-324-5p
- hsa-miR-3658
- hsa-miR-3664-3p
- hsa-miR-4271
- hsa-miR-4476
- hsa-miR-4504
- hsa-miR-4533
- hsa-miR-4725-3p
- hsa-miR-4747-5p
- hsa-miR-4779
- hsa-miR-510-5p
- hsa-miR-5196-5p
- hsa-miR-541-3p
- hsa-miR-615-3p
- hsa-miR-654-5p
- hsa-miR-6721-5p
- hsa-miR-6780b-5p
- hsa-miR-6781-3p
- hsa-miR-6783-5p
- hsa-miR-6876-5p
- hsa-miR-6891-5p
- hsa-miR-744-5p
- hsa-miR-765
- hsa-miR-873-5p
